DGIdb Drug Targets 2026
Organism: Homo sapiens
Source: Harmonizome
Sets of proteins targeted by drugs by data aggregation

PTGDR2 (AM-211)
FASN (CERULENIN; An epoxydodecadienamide isolated from several species, including Acremonium, Acrocylindrum and Helicoceras. It inhibits the biosynthesis of several lipids by interfering with enzyme function. (Chemical Entities of Biological Interest Ontology, CHEBI_171741))
TRPV1 (ABT-102)
CXCR1, CXCR2 ([125I]CXCL8 (HUMAN))
GRM5 (COMPOUND 41 [PMID: 23434029])
CDC7, TAOK1, CDK9 (COMPOUND 18 [PMID: 20873740])
TXNRD1, KCNJ4, THPO, CYP2C9, CYP1A2, EHMT2 (SPERMIDINE; A triamine that is the 1,5,10-triaza derivative of decane. (Chemical Entities of Biological Interest Ontology, CHEBI_16610))
CHRM3, CHRM1, CYP3A4 (OXYPHENCYCLIMINE HYDROCHLORIDE)
GART, DHFR, TYMS (PEMETREXED MONOHYDRATE)
SSTR3, SSTR5 (PRL-2970)
SLC12A3, SLC12A1, HSD17B10 (METOLAZONE)
TOP1 (AESCULIOSIDE IIIF)
CHRM2 (DIMETHYL-W84)
TSHR (COMPOUND 8B [PMID: 22408719])
SSTR2 (ANALOG 3 [PMID:18543899])
CD22 (ANTI-CD22 CAR-EXPRESSING T LYMPHOCYTES)
SLC29A1 ([3H]NITROBENZYLMERCAPTOPURINE RIBONUCLEOSIDE)
HCAR3 (COMPOUND 6O [PMID: 19524438])
MARCHF8 (INFLUENZA A VIRUS, SPLIT VIRION)
OPRK1, OPRM1 (ORP-101)
CYP1A2 (PHENACETIN)
SCN3A, SCN1A (ICA-121431)
KISS1R (KISSPEPTIN-9)
SIRT5 (COMPOUND 2 [MAURER ET AL., 2012])
FLT3 (CDX-301)
CHRM2 ([3H]DIMETHYL-W84)
PTGS1, PTGS2 (BROMFENAC SODIUM)
CXCR4 (CXCL12-(1-17))
HDAC10, HDAC6, CYP1A2, EHMT2 (BUFEXAMAC)
IL17A (CJM-112)
